# SLC48A1

Organism: Homo sapiens
Source: miEAA, miRTarBase mature

microRNAs (44):
- hsa-miR-10a-5p
- hsa-miR-10b-5p
- hsa-miR-1245b-3p
- hsa-miR-1468-3p
- hsa-miR-192-5p
- hsa-miR-1973
- hsa-miR-19a-3p
- hsa-miR-19b-3p
- hsa-miR-215-5p
- hsa-miR-3175
- hsa-miR-3179
- hsa-miR-3190-5p
- hsa-miR-3202
- hsa-miR-339-5p
- hsa-miR-3926
- hsa-miR-423-5p
- hsa-miR-4421
- hsa-miR-4470
- hsa-miR-4684-5p
- hsa-miR-4698
- hsa-miR-4716-3p
- hsa-miR-4723-5p
- hsa-miR-4747-5p
- hsa-miR-4786-5p
- hsa-miR-5196-5p
- hsa-miR-548aj-5p
- hsa-miR-548as-3p
- hsa-miR-548aw
- hsa-miR-548f-5p
- hsa-miR-548g-5p
- hsa-miR-548s
- hsa-miR-548x-5p
- hsa-miR-5698
- hsa-miR-5699-3p
- hsa-miR-593-3p
- hsa-miR-6732-3p
- hsa-miR-6794-5p
- hsa-miR-6818-3p
- hsa-miR-6849-3p
- hsa-miR-6870-5p
- hsa-miR-6895-3p
- hsa-miR-7111-5p
- hsa-miR-877-3p
- hsa-miR-942-3p
